Organism: Xenopus tropicalis
Source: Alliance of Genome Resources disease annotations
Evidence codes: IEA electronic annotation

Associated genes (1):
- rrm2b (ribonucleotide reductase M2 B (TP53 inducible)): implicated via orthology, IEA based on RRM2B (Hsa)

Disease: mitochondrial DNA depletion syndrome 8A
A mitochondrial DNA depletion syndrome that is characterized by neonatal hypotonia, lactic acidosis, and neurologic deterioration, and has material basis in autosomal recessive inheritance of homozygous or compound heterozygous mutation in the ribonucleotide reductase regulatory TP53 inducible subunit M2B gene on chromosome 8q22.
Identifier: DOID:0080127
Synonyms: mitochondrial DNA depletion syndrome 8A (encephalomyopathic type with renal tubulopathy); mitochondrial DNA depletion syndrome, encephalomyopathic form, with renal tubulopathy, autosomal recessive; mitochondrial myopathy with sensorimotor polyneuropathy, ophthalmoplegia, and pseudo-obstruction; mitochondrial neurogastrointestinal encephalopathy disease; mitochondrial neurogastrointestinal encephalopathy syndrome; MNGIE Disease
Parent terms: is a autosomal recessive disease; is a intestinal pseudo-obstruction; is a syndrome; is a mitochondrial encephalomyopathy; is a Mitochondrial DNA Depletion Syndrome, MNGIE Type
